Organism: Mus musculus
Source: Enrichr library miRTarBase 2017
Set type: experimentally supported targets of a microRNA
Resource: http://mirtarbase.mbc.nctu.edu.tw/

Genes (61):
Tmem245, Anapc16, Camk4, Hyal1, Npy1r, Stxbp4, Chek2, Fbxl3, Luc7l2, Usp45, Tprkb, Chrnb4, Elf1, Ogdh, Glyctk, Ca5b, C8ORF34, Nav1, Dkc1, Galnt4, Mpp7, Fam168b, Ddx11, Mpv17, Gad2,
Slc6a2, Tns4, Nol10, Mtif2, Mau2, Adarb1, Tmlhe, Ybey, Cd300a, Cdkn1a, Asxl2, Pwwp2a, Glrx2, Nfatc3, Lpl, Emc8, Gabpb1, Cntn2, Cxcl11, Chic1, Magt1, Acat1, Samd8, Ubxn2a, Nucleolin,
Kif5b, Mc1r, Hecw1, Myl6b, Abl2, Ercc4, Trim56, Hpgds, Grm1, Il10rb, Zbtb41

Set: mmu-miR-302d-3p
